# 19139017-Table3

Organism: Homo sapiens
Source: Harmonizome dataset GeneSigDB Published Gene Signatures
Set type: PubMedID
Association: gene-PubMedID associations by PubMedID of publication reporting gene signature
Measurement: association by data aggregation

Genes (23):
- FOS (Fos proto-oncogene, AP-1 transcription factor subunit)
- HLA-DPA1 (major histocompatibility complex, class II, DP alpha 1)
- CCL5 (C-C motif chemokine ligand 5)
- C1QA (complement C1q A chain)
- HLA-DMB (major histocompatibility complex, class II, DM beta)
- HLA-DRA (major histocompatibility complex, class II, DR alpha)
- HLA-DRB4 (major histocompatibility complex, class II, DR beta 4)
- CD74 (CD74 molecule)
- CCL24 (C-C motif chemokine ligand 24)
- HLA-DQB1 (major histocompatibility complex, class II, DQ beta 1)
- PIK3CG (phosphatidylinositol-4,5-bisphosphate 3-kinase catalytic subunit gamma)
- HLA-DRB5 (major histocompatibility complex, class II, DR beta 5)
- C1QB (complement C1q B chain)
- PLCG2 (phospholipase C gamma 2)
- HLA-DQA1 (major histocompatibility complex, class II, DQ alpha 1)
- HLA-DRB1 (major histocompatibility complex, class II, DR beta 1)
- CCL4 (C-C motif chemokine ligand 4)
- CXCR4 (C-X-C motif chemokine receptor 4)
- HLA-DMA (major histocompatibility complex, class II, DM alpha)
- HLA-DPB1 (major histocompatibility complex, class II, DP beta 1)
- C2 (complement C2)
- HLA-E (major histocompatibility complex, class I, E)
- C1QC (complement C1q C chain)

Study: PMID:19139017
Link: http://genesigdb.org/genesigdb/signaturedetail.jsp?signatureId=19139017-Table3
